# ESR raised

Organism: Homo sapiens
Source: DisGeNET, all sources
Class: Finding

Score 0.1 to 0.3 (36):
- C1QA (complement C1q A chain)
- C1R (complement C1r)
- CD247 (CD247 molecule)
- COPA (coat protein complex I subunit alpha)
- CTLA4 (cytotoxic T-lymphocyte associated protein 4)
- HLA-DPA1 (major histocompatibility complex, class II, DP alpha 1)
- HLA-DPB1 (major histocompatibility complex, class II, DP beta 1)
- HLA-DRB1 (major histocompatibility complex, class II, DR beta 1)
- IFNGR1 (interferon gamma receptor 1)
- IL2RA (interleukin 2 receptor subunit alpha)
- IL2RB (interleukin 2 receptor subunit beta)
- IL6 (interleukin 6)
- IRAK1 (interleukin 1 receptor associated kinase 1)
- ITK (IL2 inducible T cell kinase)
- MEFV (MEFV innate immunity regulator, pyrin)
- MIF (macrophage migration inhibitory factor)
- MVK (mevalonate kinase)
- MYD88 (MYD88 innate immune signal transduction adaptor)
- PRTN3 (proteinase 3)
- PSMB4 (proteasome 20S subunit beta 4)
- PSMB8 (proteasome 20S subunit beta 8)
- PSMB9 (proteasome 20S subunit beta 9)
- PTPN2 (protein tyrosine phosphatase non-receptor type 2)
- SPP1 (secreted phosphoprotein 1)
- STAT4 (signal transducer and activator of transcription 4)
- TGFB1 (transforming growth factor beta 1)
- TNFRSF1A (TNF receptor superfamily member 1A)
- ARPC1B (actin related protein 2/3 complex subunit 1B)
- TREX1 (three prime repair exonuclease 1)
- PTPN22 (protein tyrosine phosphatase non-receptor type 22)
- POMP (proteasome maturation protein)
- NLRC4 (NLR family CARD domain containing 4)
- ANKRD55 (ankyrin repeat domain 55)
- NLRP3 (NLR family pyrin domain containing 3)
- LACC1 (laccase domain multifunctional purine nucleosidase 1)
- STING1 (stimulator of interferon response cGAMP interactor 1)

UMLS: C0151632
